Gene list: establishment of spindle localization (GO:0051293)
Species: Caenorhabditis elegans
Database: WormEnrichr library Coexpression Predicted GO Biological Process 2018
Set type: genes predicted for the term from their co-expression with genes already linked to it

Genes (198):
ama-1, ani-1, apc-1, apc-17, apr-1, arid-1, aspm-1, athp-2, atm-1, bmk-1, cam-1, cand-1, capg-1, cbp-1, ccr-4, cdk-2, ced-3, ced-4, ced-9, chc-1, clk-2, cmtr-1, coh-1, cpsf-1, crml-1,
csk-1, cyk-4, depd-5, dhhc-8, dna-2, dog-1, dpy-28, drp-1, ect-2, eel-1, efa-6, egl-27, egl-45, emb-5, ergo-1, evl-14, F26F2.7, fcd-2, fcho-1, fzr-1, gap-3, gcn-2, gex-3, gld-4, glp-1,
hcp-1, hcp-6, hecd-1, him-1, hmp-2, hpo-11, hrde-1, hsr-9, icp-1, ifet-1, imb-2, imb-3, ints-1, ints-2, isw-1, jmjd-2, K12D12.5, kin-4, klp-18, klp-19, lat-1, lem-2, lem-4, let-363, let-418,
let-526, let-711, let-765, let-99, lex-1, lin-13, lin-36, M04F3.5, math-33, mcd-1, mcm-7, mdt-17, mel-28, mep-1, mes-4, met-2, mrck-1, mre-11, mrp-4, mrp-7, msh-6, mtm-3, mut-7, mys-2, nfi-1,
nhl-2, nmy-2, nos-3, npp-10, npp-14, npp-21, npp-3, npp-6, npp-7, npp-8, npp-9, par-3, par-4, pbrm-1, pfs-2, phf-10, pig-1, plk-1, plx-1, pola-1, pold-1, pole-1, pqe-1, prp-8, psme-4,
rbr-2, rga-3, rga-4, rgr-1, rha-1, rict-1, rod-1, rpn-1, rpn-2, rrf-3, rsa-2, sam-10, sax-2, scc-1, scc-2, scc-3, sel-5, sep-1, set-16, set-2, set-9, sftb-1, sin-3, sinh-1, smc-4,
smgl-2, smk-1, snf-6, snrp-200, soap-1, spdl-1, spr-5, spt-5, src-1, srgp-1, ssl-1, sup-17, sur-2, swsn-1, taf-1, taf-2, taf-6.2, tam-1, tbc-20, tbcd-1, ten-1, tftc-1, thoc-1, tim-1, tlk-1,
top-2, top-3B, tra-2, trr-1, uba-2, ubr-5, ulp-2, unc-40, unc-71, vab-1, vbh-1, vps-15, vps-18, vps-50, wee-1.3, wnk-1, wve-1, xpd-1, xpo-1, Y57A10A.31, zen-4, zyg-12, zyg-9
